Organism: Sus scrofa
Source: Gene Ontology annotations
Aspect: molecular function
Evidence codes: IEA electronic annotation

Genes annotated directly (2):
- TULP3 (TUB like protein 3): enables, IEA
- VDR (vitamin D receptor): enables, IEA

GO term: lithocholic acid binding
Binding to lithocholic acid.
Identifier: GO:1902121
Synonyms: LCA binding
Parent terms: is a steroid binding; is a bile acid binding
